Organism: Homo sapiens
Source: Enrichr library OMIM Expanded
Set type: genes associated with a disease
Resource: http://www.omim.org/downloads

Genes (93):
CTBP1 DRD1 BUB1 GIPC1 CDK1 FOS PTPN13 ADCY1 EP300 TCO IGF1R CXCR2 EGFR NDUFA13 PIK3R1 PPARA HNF4A HSP90AA1 LHB PRKAR1A GTF2B SMAD1 ADCY2 AIP HMGA2
VIPR1 NMTC1 JAK1 CAV1 CGA NFKB1 NHERF1 CRHR1 CREBBP GNAI2 HNF1B TFAP2A PRKACA PLAG1 THRA KPNA2 TRIM24 CDX2 ARHGEF4 PTCPRN NRAS HNF1A POU2F1 CEBPA AHR
ARNT NR2F1 LHCGR IQGAP1 RGS18 CAV3 CTNNB1 MEN1 GNAQ ADCY5 GNAS CREB1 PTK2 JAK2 ADORA2A PTGIR NTRK1 PPP2CA PCM1 HRAS PTPRU ADRB2 FUS RELA TSHR
CSNK2A2 RET AXIN2 PTEN OPRD1 NCOA4 APC CSNK2A1 HDAC2 DRD2 TSHB CCND1 NCOR2 MINPP1 PTPRK AKAP13 STAT3 TRIM33

Gene set: thyroid carcinoma
